GO term: integrin alphav-beta5 complex
Species: Mus musculus
Database: Gene Ontology annotations
Description: An integrin complex that comprises one alphav subunit and one beta5 subunit.
Identifier: GO:0034684
Synonyms: alphav-beta5 integrin complex
Parent terms: is a integrin complex
Aspect: cellular component
Evidence codes: IDA direct assay; IEA electronic annotation; ISO sequence orthology

Genes annotated directly (2):
- Itgav (integrin alpha V): part of, IDA PMID:20826760; IEA; ISO
- Itgb5 (integrin beta 5): part of, IDA PMID:20826760; IEA; ISO
